# Congenital Methemoglobinemia

Organism: Rattus norvegicus
Source: Rat Genome Database disease ontology annotations
Evidence codes: ISO sequence orthology

Genes annotated directly (2):
- Cyb5r3 (cytochrome b5 reductase 3): ISO from ClinVar PMID:11159544
- Cyb5a (cytochrome b5 type A): ISO PMID:18343696; ISO PMID:7451647

Identifier: DOID:9005309
Synonyms: hereditary methemoglobinemia
Parent terms: is a methemoglobinemia
